Pwwp2b (PWWP domain containing 2B)
Mus musculus, TFLink, small- and large-scale evidence

Targets (559):
Btbd2, Rpl21, Atp1b1, Patz1, Mpv17l, Ccdc57, Shisa7, Pfkfb2, Wtap, Prmt3, Zbed6, Rnf182, Vegfb, Mettl8, Rnf38, Dclk2, Nagpa, Prpf38b, Prpf19, Gm29427, Lyset, Klhl28, Srek1ip1, Eif1, Orc4,
Psmb1, D5Ertd579e, Tcf12, Sco2, Zfp326, Rpl13a, Atp5po, Sgo1, Kpna2, Gm3625, Pkn2, Mrpl40, Ddx17, Map4k4, Sbf2, Ercc6l2, Srsf4, Rps5, Ibtk, Cc2d1b, Bop1, Cul1, Cnot10, Itsn2, Lap3,
Exoc2, Zfp280d, Mrpl48, Ccng1, Adprs, Champ1, Son, Slc25a3, Znrf1, Ppp1r2, Zfp661, Fnbp1l, Hnrnph1, Pnrc1, Atpaf1, Agpat4, Eddm13, Sntb2, 4930519P11Rik, Ino80b, Phf3, Pccb, Pmpcb, Parn, Etv1,
Tnpo2, Ubald2, Lsm12, Rps3, Map3k3, Rnf145, Mme, Prdx1, Rac1, Hp1bp3, Cic, Memo1, Mylpf, Pef1, Pcif1, Gng5, Sik3, Zc3h11a, Slc39a9, Ugp2, Camk2d, Wdr4, Keap1, Sp1, Hmga1,
Med13, Eif5, G2e3, Mov10, Casd1, Sfmbt1, Ttll5, Ap4m1, Tmprss12, Wwc2, Atp6v0a4, Rab11fip2, Cbfb, Csnk1d, Thap7, Dnai7, Zfp91, Bcl7b, Eef1akmt4, Dsg2, Rab11b, Bcas2, Nubp1, Oxsm, Igf2bp1,
Srp19, Penk, Pdgfc, Slc16a6, Stag1, Timm9, Cwc27, Utp18, Ing4, Ctsa, Oaz1, Myl4, Pum2, Copa, Klf2, Gphn, Slc25a36, Macf1, Cops5, Gtpbp10, Pmf1, Bscl2, Mcm7, Cbfa2t2, Klhl9,
Ube2q1, Tmem79, Smg5, Ywhaz, Xbp1, Opa1, Jarid2, Pradc1, Samm50, Tor1aip2, Wdr41, Tjp1, Hk2, BC049762, Ece2, Mettl1, Dlg1, Dpysl2, Mbd5, Clns1a, Eif2a, Mrps5, Mtg1, Ythdc1, Otud4,
Ppp1r9a, Wdfy1, Tnrc18, Ccdc43, Pdxdc1, Pfkfb3, Picalm, Gm5447, Camkk2, Morf4l1, Ttc28, Fignl1, Gm16253, Steap2, Tyw5, Pgap2, Rif1, Gli2, Mfsd11, Hbp1, Amdhd2, Ppp1r3f, Fam13b, Wdr77, Dek,
Tent4a, Prorp, Pds5a, Parg, Tbck, Pura, Fgfr2, Zfp24, Arnt, Cenpo, Ran, Ppp2r3c, Rps27l, Flywch1, Arhgef12, Sh2b3, Cks2, Eef1akmt3, Atrx, Aspscr1, Sdc4, Adnp, Zfp871, Kctd20, Caprin1,
Lyrm2, Psrc1, Dbf4, Mroh8, Zbtb20, Sf3b1, Zfand4, Ppm1l, Pelp1, Fubp3, Med1, Slc43a2, Xpo1, Acsf3, Ociad1, Cdca7, Naa15, Ggn, Marchf6, Adam17, Hus1, Baz2b, Orc5, Aimp1, Sephs1,
Zc3h4, Rnh1, Senp3, Cdk4, Tor1aip1, Lmna, Daxx, Resf1, Rpl3, P2rx3, Atf1, Ndufs7, Tpd52, Rpl7, Mrpl39, Lrrc58, Trrap, Ebag9, Srp68, Rabep1, Brsk1, Scamp5, Rpl19, Sypl1, Enoph1,
Srsf2, Pfn4, Avpi1, Atp5pb, Kmt5a, Eif5a, Eaf2, Cyth2, Polr2m, Zbtb2, Gdi1, Rfx7, Inhca, Mmgt2, Fgf20, Slc37a3, Gtf3c3, Proser1, Nop56, Mthfd2l, Phf14, 2700049A03Rik, Timm44, Akap11, Hnrnpd,
Ccl25, Trp53inp1, Spink10, Josd1, Akap12, H2bc3, Hira, Flvcr1, Kmt2a, Ranbp17, Wdr1, Msl1, Dgcr2, Zbtb41, Rpl30, Yy1, Pias3, Cog4, Rps19, Dyrk1b, 1700102P08Rik, Rtn4ip1, Yod1, Il6st, Hsp90ab1,
Rbpms2, Zfp689, Pole4, Cdc42bpa, Pbrm1, St7, H3c2, Nfyc, Ncoa5, Ppm1d, Rictor, Dbil5, Ptp4a1, Mxd3, Spc25, N4bp2, Lrrc75a, Dennd6b, Ninj1, Cul4b, Ankrd12, Bptf, Bcl2l1, Mrpl21, Snx5,
Nrip1, Zfp865, Naa16, Usp53, Lactb2, Slain2, Smchd1, Tgif1, Fscn1, Gemin2, Zfp280b, Npepps, Moap1, Chd8, Mtmr2, Ngly1, Ap1g1, Zc3h3, Mbtd1, Tcf3, Arid4a, Rmi2, Bnip1, Srsf11, Zranb2,
Nkiras1, Rxylt1, Rpn2, Prrg4, Krit1, Zmym4, Hmmr, Ctbp2, Zfp523, Pigq, Nek7, Uqcrh, Cul3, Smarcd1, Atp5mc3, Rpl15, Aars2, Tbl1xr1, Acaca, Kctd6, Zfp687, Osbpl1a, Tmem39b, Src, Ndufab1,
Rab30, Rybp, Fem1b, 4930524J08Rik, Hnrnpdl, Mrpl3, Ppan, Lsm14a, Spred3, Pola1, Cpsf1, H2ax, Gm5464, Atp6v1h, Zfp36, H3-3a, Qrsl1, Dynlt4, Trdmt1, Nhlrc3, Dph6, Irs2, Cdk12, Tanc1, Ppp2r5a,
Ddb1, Septin1, Msh6, Ptov1, Dpy30, Marchf7, Rbbp4, Ndrg1, Iqcb1, Dot1l, Fzd6, Reep3, Ssc4d, Cep63, Macroh2a1, Mettl15, Topbp1, Ube2e1, Ppig, Tpt1, Maip1, Nek2, Capzb, B4galt7, Anapc11,
Usf2, Tlnrd1, Zbtb35, Ptpn21, Nudcd2, Socs2, Ezr, Rnf6, Mrpl11, Lin28a, E030030I06Rik, Slc6a16, Erg28, 1110004F10Rik, Ampd2, Cspp1, Zfp619, Zfp27, Btbd19, Gldc, Kif20b, Rsad1, Sppl3, Brf1, Ctcf,
Nid2, Xkr6, Ptges3, Cln3, Tsc22d1, AA474408, Psat1, Enc1, Zfp367, B3gnt7, Lsm14b, Azi2, Anapc13, Srd5a3, Ino80, Pdcl, Crip1, Rpl10a, Plekhm3, Thap1, Gdi2, Immt, Hdgfl3, Alg3, Hnrnpa2b1,
Haus6, Cog5, Ston2, Pprc1, Chka, Ssrp1, Thap2, Poglut1, Mrpl18, Hmgcr, Nr2c2, Ezh2, Adrm1, Zc3h7a, Nras, Marchf8, Adpgk, Suv39h2, Vdac2, Arid1a, Coch, Tia1, Csde1, Srsf5, Myo10,
Hsp90aa1, Aamdc, Fbxo21, Gtpbp6, Ints14, Slmap, 5730522E02Rik, Zbtb8os, Fnbp4, Cibar1, Mettl27, Snx13, Zfp451, Mtf2, Golga3, Nup58, Pafah1b1, Jade2, Slc30a9, Mark2, Zc3hav1l, Senp8, Rb1cc1, Cip2a, Syncrip,
Papola, Ryk, Ankib1, Zfp936, Ptprk, Ggnbp2, Gpbp1l1, Ints5, Pals2
